Transcription factor: ZUP1 (zinc finger containing ubiquitin peptidase 1)
Species: Homo sapiens
Database: ChEA3, ARCHS4 co-expression library
Content: the 300 genes whose expression follows the factor's most closely across public RNA-seq samples

Co-expressed genes (300):
MORF4L1, SRP9, VBP1, NAE1, ZFAND6, EIF4E, PSMA3, UBE2V2, SNRPE, PRDX3, SUMO1, CCT8, TXNL1, EEF1E1, MRPL42, STMN1, H2AZ1, HDAC2, CALM2, AK6, TLE5, SUMO2, ZNF138, PSMA4, MRPL39,
SSB, RO60, SKP1, MRPL50, CXADR, MINK1, RAB18, SRP19, VTA1, PTGES3, BCAS2, RAN, PAIP2, UBE2N, GEMIN2, HSPE1-MOB4, EIF1B, MMADHC, OSTC, ZC3H7B, BTF3L4, ANAPC13, DCAF13, PRKACA, CIC,
SKI, VRK1, ATN1, CAPNS1, PSMD12, BTBD2, CDC42BPB, PPIL4, NUCB1, PSMA2, LSM12, SUB1, MORF4L2, DNM2, EIF3M, INPPL1, EPN1, MLLT11, GMNN, FKBP3, NFE2L1, MPRIP, PSMB5, MAD2L1, BCCIP,
PRKCSH, TMEM14B, YEATS4, ASF1A, PCMT1, INTS1, TRMT10C, ILF2, GNAI2, ERGIC1, GNB1, VDAC2, KIF1C, SRSF3, MOB4, RAMAC, LRRC40, GNB2, PSMA1, TMEM259, PPP1R12C, RAB1A, ZNF195, TIMM17A, WDTC1,
CENPB, LRP10, SBF1, CDC123, PSMC6, HAUS1, PAK1IP1, UBE2D3, CCNC, MRPS18C, TMEM33, ATXN7L3, PRPF40A, SMC3, IDH1, MGAT4B, ANXA11, PACS1, DAB2IP, GRINA, IER3IP1, PRR12, PSMD14, NCOR2, HNRNPUL1,
CCT2, MRPL22, CLSTN1, PTPA, ARF3, HAT1, GTF3C6, LIN7C, PSMA6, PLXNB2, CNOT7, LAMTOR3, ZBTB4, RBBP4, ARHGAP35, INF2, DNAJA1, HMGB1, RIOK2, TRIM8, MAP7D1, TNRC18, PPP1R9B, HNRNPC, PPA2,
PAFAH1B2, DPM1, BZW1, LDHB, MYH9, UPF1, BAG4, NACC1, MRPL13, TAOK2, RAB5B, SRP14, NUP35, VDAC3, TAF9, DNAJC5, HIGD1A, TLN1, RRP15, ZMIZ2, MAP2K2, PIP5K1C, LSM5, MLLT1, MAPK1IP1L,
CD151, ITPK1, NAA15, TCP1, RMI1, SDHAF3, MRPS10, PKN1, MYO18A, CTDNEP1, CYCS, SNRNP70, N4BP2, EIF4EP2, NFIC, TCEAL8, SH3BP5L, SINHCAF, GANAB, RAP2C, ATP6V1G1, MYO1C, BAG6, GSTA4, SRSF10,
PPAT, NELFB, ANAPC2, PDCD5, CAPZA2, LTBP3, KIAA1586, COPS8, RCHY1, MPHOSPH6, DNAJB2, ORC5, MSMO1, CD81, EXOSC8, TRIAP1, UBLCP1, TBC1D9B, MXD4, OLA1, RXRA, LASP1, FAM117B, DYNLL2, LENG8,
H6PD, ADD1, PRRC2A, PCNX3, AKT1, AASDHPPT, VPS26A, SCAF1, CNOT12, ERF, LZTS2, SF3B6, ZFAND3, PBX2, NDST1, SELENON, CHD3, OBI1, TIMM23, ZNF865, GSK3A, RAB1B, CAPN1, SDF4, CNBP,
DVL1, ETNK1, TBPL1, GNAI3, PSMD10, ZBTB7B, STRN4, FDFT1, FNBP1L, SNRPG, SSBP1, ABHD17A, GLRX3, PPP1CB, SH3GLB2, TOMM5, ACADVL, SRRM2, DCTN6, DPH3, FLII, MARK2, CACYBP, PSMB1, MRPL44,
TMEM14C, SORBS3, TSG101, ZDHHC8, ORC3, GPBP1, ZC3H15, STAT6, ZNF286A, RNF2, PITPNM1, MOGS, SUGT1, NCBP2, MAVS, ARHGDIA, SUN2, AP3S1, DBF4, SET, MTF2, U2AF2, SEPTIN9, ZSWIM8, CUL5
